Organism: Drosophila melanogaster
Source: Gene Ontology annotations
Aspect: biological process
Evidence codes: IMP mutant phenotype; TAS traceable author statement

Genes annotated directly (6):
- geminin (geminin): involved in, IMP PMID:19786576
- grp (grapes): involved in, IMP PMID:19786576; IMP PMID:9197245
- mei-41 (meiotic 41): involved in, TAS PMID:10733527
- mus304 (mutagen-sensitive 304): involved in, IMP PMID:10733527
- twe (twine): involved in, IMP PMID:1606618
- Xpd (Xeroderma pigmentosum D): involved in, IMP PMID:25431422

GO term: regulation of syncytial blastoderm mitotic cell cycle
A cell cycle process that modulates the rate or extent of the progression through the syncytial blastoderm mitotic cell cycle.
Identifier: GO:0007348
Synonyms: modulation of syncytial blastoderm cell cycle progression; regulation of progression through syncytial blastoderm mitotic cell cycle; regulation of syncytial blastoderm cell cycle; regulation of syncytial blastoderm cell cycle progression; syncytial blastoderm cell cycle modulation; syncytial blastoderm cell cycle regulation
Parent terms: is a regulation of mitotic cell cycle, embryonic; is a cell cycle process
Regulates: regulates syncytial blastoderm mitotic cell cycle
